Organism: Homo sapiens
Source: Harmonizome dataset TargetScan Predicted Conserved microRNA Targets
Set type: microRNA
Association: target gene-microRNA associations predicted using conserved miRNA seed sequences
Measurement: association by computational motif search

Genes (115):
FNDC8, SLC51A, EIF1, CENPP, TSHZ2, RBM14-RBM4, RBM4, SLC17A7, TCL1A, ACE, NDST1, SPATA13, HOMER1, MMP11, UBIAD1, NTM, ATP11B, PRSS33, CTIF, ABHD5, PDS5A, ADRA1D, CDC27, FGFR1, HIPK2,
PARVA, ARID3B, ZCCHC8, EIF4G2, CSF1, CTDSP1, ZNF385A, DLG3, EMP1, CARMIL3, PPP2R5B, GNGT2, KCNIP1, B4GALT1, SPON1, LASP1, GGT7, HNRNPD, NUMA1, BSN, ELAVL1, PSEN1, SLC24A2, DLGAP4, FAF2,
PGM1, CELF6, SLC12A6, SMOC2, VEGFA, HTRA2, FCHSD1, CCDC97, SAMD4A, SLC4A8, UBE2Q1, RXRA, GPATCH4, GPI, PRR13, INTS6, NXPH3, RASSF1, SART3, BRPF1, C22orf39, PTMS, PHYHIP, CTDSP2, RPL23A,
NFASC, PGM2L1, PXMP4, MAT1A, ATP1B2, C22orf46P, POU2F2, KPNA4, ACVR2A, SLC11A1, ILDR1, GNAT1, ARNT, IGSF3, DCAF11, BCLAF3, ABHD15, KPNA1, ATP13A3, SRRM5, TPM3, KLLN, GRM5, WASF2, KLHL26,
ZFX, LIMD2, PDE1B, EFNB1, SCAMP1, STMN3, IPO9, KSR2, SH3PXD2A, ZNF592, NAA50, MBNL3, RAB22A, RORA, KLF13

Set: hsa-miR-3126-5p
Link: http://www.targetscan.org/cgi-bin/targetscan/vert_70/targetscan.cgi?mirg=hsa-miR-3126-5p
